# establishment of bipolar cell polarity involved in cell morphogenesis

Organism: Canis lupus familiaris
Source: Gene Ontology annotations
Aspect: biological process
Evidence codes: IEA electronic annotation

The specification and formation of bipolar intracellular organization or cell growth patterns that contribute to cell morphogenesis. Bipolar organization is the organization that is a mirror image along an axis from a plane.

Genes annotated directly (1):
- PRICKLE1 (prickle planar cell polarity protein 1): involved in, IEA

Identifier: GO:0061159
Parent terms: is a establishment of bipolar cell polarity; part of cell morphogenesis
